fatty acid alpha-dioxygenase activity
Arabidopsis thaliana, Gene Ontology annotations

Catalysis of the reaction: a 1,2-saturated fatty acid + O2 = a (2R)-2-hydroperoxy fatty acid.

Identifier: GO:0102672
Parent terms: is a oxidoreductase activity, acting on single donors with incorporation of molecular oxygen, incorporation of two atoms of oxygen
Aspect: molecular function
Evidence codes: EXP inferred from experiment; IEA electronic annotation; IGI genetic interaction

Genes annotated directly (3):
- DOX1 (Peroxidase superfamily protein): enables, EXP PMID:10455113; IEA
- AT1G74440 (ER membrane protein, putative (DUF962)): enables, IGI with AT1G18720 PMID:33568285
- AT1G18720 (ER membrane protein, putative (DUF962)): enables, IGI with SGD:S000002978 PMID:33568285
